Organism: Homo sapiens
Source: Harmonizome dataset Reactome Pathways
Set type: pathway
Association: protein-pathway associations from curated pathways
Measurement: association by literature curation

Genes (34):
- AAAS (aladin WD repeat nucleoporin)
- KPNB1 (karyopherin subunit beta 1)
- NPM1 (nucleophosmin 1)
- NUP107 (nucleoporin 107)
- NUP133 (nucleoporin 133)
- NUP153 (nucleoporin 153)
- NUP155 (nucleoporin 155)
- NUP160 (nucleoporin 160)
- NUP188 (nucleoporin 188)
- NUP205 (nucleoporin 205)
- NUP210 (nucleoporin 210)
- NUP214 (nucleoporin 214)
- NUP35 (nucleoporin 35)
- NUP37 (nucleoporin 37)
- NUP42 (nucleoporin 42)
- NUP43 (nucleoporin 43)
- NUP50 (nucleoporin 50)
- NUP54 (nucleoporin 54)
- NUP58 (nucleoporin 58)
- NUP62 (nucleoporin 62)
- NUP85 (nucleoporin 85)
- NUP88 (nucleoporin 88)
- NUP93 (nucleoporin 93)
- NUP98 (nucleoporin 98 and 96 precursor)
- POM121 (POM121 transmembrane nucleoporin)
- RAE1 (ribonucleic acid export 1)
- RAN (RAN, member RAS oncogene family)
- RANBP1 (RAN binding protein 1)
- RANBP2 (RAN binding protein 2)
- RANGAP1 (Ran GTPase activating protein 1)
- RCC1 (regulator of chromosome condensation 1)
- SEH1L (SEH1 like nucleoporin)
- TPR (translocated promoter region, nuclear basket protein)
- XPO1 (exportin 1)

Gene list: Interactions of Rev with host cellular proteins
Link: http://www.reactome.org/PathwayBrowser/#/R-HSA-177243
